Infection by larvae of Trichinella spiralis
Homo sapiens, DisGeNET, all sources

UMLS: C3887668
Class: Disease or Syndrome

Score below 0.1, mostly text-mined (8):
BCHE, HSPA4, IL4, PON1, TLR2, TLR4, MYDGF, IL25
